Organism: Mus musculus
Source: Mouse Genome Informatics, Mammalian Phenotype annotations of single-gene genotypes

Genes whose perturbation gives this phenotype (1):
- Abca13 (ATP-binding cassette, sub-family A member 13): Abca13<em1Kueda>/Abca13<em1Kueda> PMID:33478937

Phenotype: abnormal synaptic vesicle endocytosis
any anomaly in the vesicle-mediated transport process in which neuronal cells form a new membrane-bounded vesicle by the invagination of a small region of the synaptic plasma membrane
Identifier: MP:0021013
Parent terms: is a abnormal synaptic physiology; is a abnormal endocytosis
